Organism: Gallus gallus
Source: Gene Ontology annotations
Aspect: molecular function
Evidence codes: IEA electronic annotation

Genes annotated directly (1):
- EXT1 (exostosin glycosyltransferase 1): enables, IEA

GO term: N-acetylglucosaminyl-proteoglycan 4-beta-glucuronosyltransferase activity
Catalysis of the reaction: 3-O-{alpha-D-GlcNAc-[(1->4)-beta-D-GlcA-(1->4)-alpha-D-GlcNAc](n)-(1->4)-beta-D-GlcA-(1->3)-beta-D-Gal-(1->3)-beta-D-Gal-(1->4)-beta-D-Xyl}-L-seryl-[protein] + UDP-alpha-D-glucuronate = 3-O-{[(1->4)-beta-D-GlcA-(1->4)-alpha-D-GlcNAc](n+1)-(1->4)-beta-D-GlcA-(1->3)-beta-D-Gal-(1->3)-beta-D-Gal-(1->4)-beta-D-Xyl}-L-seryl-[protein] + H+ + UDP.
Identifier: GO:0050509
Synonyms: N-acetylglucosaminyl-proteoglycan 4-b-glucuronosyltransferase activity
Parent terms: is a glucuronosyltransferase activity
